Transcription factor: ZNF644 (zinc finger protein 644)
Species: Homo sapiens
Database: ChEA3 tissue library, lung
Content: genes co-expressed with the factor in samples of this tissue

Co-expressed genes (300):
ZNF292, ATF7IP, SETX, RAPGEF6, LTN1, LNPEP, RESF1, PHF3, CEP350, ATAD2B, SP4, ATRX, DENND1B, HELZ, ZNF800, CENPC, ANKRD26, LAX1, LATS1, PRPF40A, ASCC3, FHIP2A, GPR22, PPP1R12A, CNTRL,
ERCC6L2, UBE3A, KDM5A, RIF1, PHIP, MORC3, ZNF460, UBR1, XRN1, BRWD1, RASA2, BCLAF1, SETD2, ANKRD12, PTPN4, PARP8, PDS5B, WAPL, ZNF678, STK17B, ARAP2, JMJD1C, ZBP1, SCAPER, VCPIP1,
MSH3, THEMIS, ANKRD44, CBLB, EMB, INPP4B, CHD9, ARID4B, TUT7, SP3, ZNF407, LYST, ZZZ3, SMCHD1, ZNF451, BDP1, SCAF11, ZBED6, KLF12, ITGA4, CEP85L, ARHGAP15, SMC5, ZNF587B, DNAJB14,
CLEC2D, MTRNR2L12, RP11-16E23.4, ASH1L, RLF, KLRC4-KLRK1, ABCD2, KDM6A, RBM12, CD2, PNISR, UBR2, TBL1XR1, BTAF1, PPP2R5C, CD8A, CAMK4, ETNK1, POLR2M, PTPRC, EXOC2, OFD1, AC107982.4, SF3B1, ANKRD36,
WDR7, GCC2, NCOA2, GVINP1, MTRNR2L1, IKZF3, GPR174, MGA, GIMAP2, PYHIN1, AC013264.1, CCDC186, AKAP9, CD3E, TAS2R18P, SAMD9, ZNF708, CCDC66, SLAMF6, ZNF577, RC3H1, TRAC, TRMT13, IKZF2, STK4,
LCK, RNF19A, GPR171, CD8B, KMT2E, SPG11, MATR3, BLTP1, RANBP2, ZNF107, PCM1, ZFX, N4BP2, MTRNR2L8, ZBTB38, TRIP11, TMEM131L, PRKACB, CXCR3, MYCBP2, RP11-75L1.2, KLHL28, CDC73, BPTF, PTPN22,
MIER1, ZNF654, CD3G, N4BP2L2, TRAPPC11, DCP2, SH2D1A, SYNRG, BIRC6, CEP57, TPP2, CORO1A, LCOR, ZNF33A, FRYL, ANKRD36B, ELK4, RP4-796I17.5, ZNF91, COG5, SCML4, CD96, MARCHF7, TRBC2, KMT2C,
SEPTIN1, RP11-157K17.5, BCL11B, FAM120B, ATM, SP140, ACAP2, TOMM20P2, RBL2, GZMK, TRAPPC8, TET2, KRT18P31, TOPORS, RP11-474L11.5, FANCM, ITSN2, TASOR, MAN1A2, RO60, STAT4, AC092881.1, STAG1, ERBIN, PBRM1,
PDSS1P1, LRBA, ATF2, ZBTB33, TRAF3IP3, CEP135, RB1CC1, UTRN, ZNF236, ZBTB11, MED13, SIT1, MAP3K1, TMF1, TUT4, PTPRCAP, KDM4C, PTPN7, DENND2D, SLF1, NIPBL, SMARCAD1, FUBP1, CXCR6, PPP4R3B,
PVRIG, IPCEF1, ZMYM2, GZMA, MTND2P24, RP11-271C24.3, APOBEC3G, KIAA0825, SLAMF7, NELL2, TRAT1, MYNN, DMTF1, KLRC4, DMXL1, RGS1, KLRK1, ARRDC5, RBPMSLP, NEK1, FOXN2, DOP1A, MTHFR, C21orf91, TAS2R64P,
CWF19L2, RP3-472M2.2, RP11-1109M24.13, OSBPL8, SUPT20H, IFI16, TRBV13, ZNF84, COX5BP3, CCL4, DOCK10, JTBP1, SIRPG, PSTPIP1, DDX6, ZNF510, KLRG1, ZNF441, RLIM, CEP97, FASLG, SKAP1, USP34, SMG1P2, HERC1,
ZNF782, GAB3, KRIT1, UFL1, TOR1AIP1, CD69, AC096949.1, FBXW7, TIGIT, NIN, EXOC4, UBASH3A, MED23, OXNAD1, TC2N, APC, INO80D, NEDD8-MDP1, RP11-420A21.1, MBNL1, GZMH, BBX, CD27, CHD1, TBC1D10C
